Organism: Homo sapiens
Source: Harmonizome dataset GAD Gene-Disease Associations
Set type: disease
Association: gene-disease associations curated from genetic association studies
Measurement: genetic association by data aggregation from genome-wide association and other genetic association studies

Genes (13):
- IL15 (interleukin 15)
- HRH3 (histamine receptor H3)
- MPO (myeloperoxidase)
- ORMDL3 (ORMDL sphingolipid biosynthesis regulator 3)
- CTLA4 (cytotoxic T-lymphocyte associated protein 4)
- ICOS (inducible T cell costimulator)
- ADAM23 (ADAM metallopeptidase domain 23)
- GSDMB (gasdermin B)
- CD28 (CD28 molecule)
- IL21 (interleukin 21)
- CDH26 (cadherin 26)
- ADAMTSL1 (ADAMTS like 1)
- PTGDR (prostaglandin D2 receptor)

Gene set: asthma; hypersensitivity, immediate
disease cluster belonging to disease group immune (Genetic Association Database)
